stroke
Homo sapiens, Harmonizome dataset GWASdb SNP-Phenotype Associations

An artery disease that is characterized by dysfunction of the blood vessels supplying the brain. (Human Disease Ontology, DOID_6713)

Link: http://jjwanglab.org/gwasdb/gwasdb2/gwasdb2/go_trait/HP:0001297
Set type: phenotype
Association: gene-phenotype associations by manual GWAS curation
Measurement: genetic association by data aggregation from genome-wide association and other genetic association studies

Genes (424):
HDAC9, CP, ZNF618, MACROD2, CARMIL1, TGFBR2, ARHGEF10, PRKCH, IMPA2, FLVCR1, CFAP263, VPS37A, GPC6, PREX1, CDKN2B-AS1, RBMS3, CNTN4, CNTNAP5, ADAMTS12, MEF2C, GALNT18, TNR, SLC9A9, MINDY4, ESRRG,
ZNF532, GPATCH2L, COL8A1, TLE1, SYNE1, DSCAML1, ZFHX3, RAC2, DPP10, C8orf34, STXBP6, ADAMTS2, EXOC4, PPARGC1B, HEATR5B, BCAS3, CREB3L2, PICALM, ANO10, SHB, ESR2, PHACTR1, NWD1, ELK3, FAM120A2P,
VAMP3, CALM1, ZNF804B, ADCY2, BCAN, PCNX2, CSMD1, CTDSPL, APLNR, ACAN, SAMD12, NAV2, ZNF555, NKAIN3, CAMTA1, IGSF5, HS2ST1, EGLN3, LOC399715, MELTF, KCNK17, SPTB, MAGI1, KCNIP4, CEP164,
CD38, MSH2, TGM6, DTNBP1, ARSJ, TBC1D20, ERI3, KRT82, LY6E, TYW1B, ABCA9, SNRPN, MYO16, NUDCD1, CD44, CNTNAP2, PSD3, OR6X1, RNF144A, TRIM8, EHF, NLRP1, LOC645949, BRINP3, HDC,
GOLM2, NOL4, COBLL1, NSMCE2, PLA2R1, SCG2, ZNF23, TMEM87A, STARD9, ATXN1, PTGDR, NRG1, ADSS2, KRT83, CHORDC1, TRPC4, GCLC, CNTN5, CDAN1, PIGL, SLIT2, DAAM1, NOC3L, SLCO3A1, PIP4K2A,
PID1, RYR3, ANG, AGER, JAG2, ITGA6, RRM1, NFIB, PLCE1, PITPNC1, AK5, GATA2, TEAD3, METTL16, DTL, TTLL8, AOPEP, ADAMTS13, CDKAL1, KCNQ3, MINDY2, CNOT12, TMEM105, BACH2, WDR72,
GUCY2D, NAALADL2, INTS7, HPSE2, NTM, SPHKAP, CNNM1, HMCN1, NRG2, PCSK2, EBF1, ASIC2, DCLK1, KRT85, KIAA1549, ABLIM1, SSBP3, MTHFD1L, TRABD2A, ATP2A3, GATA6, ITGB6, FMNL2, SHF, SPTY2D1,
HLF, PTH2R, NME7, DOCK1, APC, GRM5, NEK6, CERKL, MBD5, TBC1D1, PHF21A, GPR156, PDE4B, ACTR1B, RPA1, SEL1L2, MAP3K20, PALLD, CTTN, KCNB1, NBEA, BCAT1, PDS5A, FRMD4A, PAN3,
BLZF1, SRP19, LHCGR, PHACTR2, NKAIN2, ATP8B4, LPAL2, RIN2, NDUFS7, CMTM8, HS3ST4, SRGAP3, PTPRD, RUNX1, ARL6IP6, RALYL, PSMF1, SPAG16, OR52H1, PDZRN4, LRRC4C, CAPN3, TEX101, ELOVL7, SLC35D4,
GRIA1, ZC2HC1B, ADGRL3, SNX10, ANXA13, GNAL, STEAP1B, CRAMP1, ANKRD6, SLC5A4, PAPPA2, MICAL2, L3MBTL4, PANK3, DCDC2, GALNT12, MED16, TBC1D16, TAF4, ERN1, SOBP, PRKG1, ARNT2, CADPS2, CABLES1,
PDK1, CAMK2G, PHF20L1, ATP6V1G1, TAF5L, CA10, HHLA2, TESPA1, KCNH1, GARIN1B, ACAT1, TENM4, SDC2, RNF8, NFIC, NALF1, DLG2, RAP1GAP2, LHFPL3, TRPM3, CXADR, SPSB4, PLCG2, USP49, ZDHHC13,
RBBP5, BMP8A, UBASH3B, EXOSC3, LTBP1, TMEM245, MYO3A, FRMPD1, KCNH5, FMN2, CHN2, SLC12A2, ABHD2, UBE2Z, LOC441167, CENPF, ACSL1, KIF26B, ADARB2, ATP2B2, SNX29, GPC5, TNFAIP1, ADD1, FGD4,
FLT4, PAPSS1, NOM1, PLCB1, SGCD, GLRA1, CACNA1C, THSD7B, GRIK4, SMARCA2, VIT, ATP10A, PROX1, BAG3, TEK, AOC3, EPHB1, C4orf51, BIVM, HERC2P10, CACNB2, LDB2, SLC24A2, DNAH12, ALDH2,
TG, NUDT14, NAA40, EEF1DP3, CIMAP2, A2ML1, PDGFRL, ATP8B1, LRCH1, CELA2A, TRAPPC11, AFG2A, RYR2, CDH13, KCNMA1, NCAM1, TMEM181, TMPRSS15, HCN4, DOCK4, UGGT2, TMEFF2, PTPRT, ADCY8, FNDC3B,
LUZP2, TMEM71, UMODL1, CCDC3, SLC18A1, PRMT8, TPTE2P1, ADAM17, PUM3, ZNF366, SGK1, SLC5A9, BTLA, ANO3, NIN, LINC00474, NLRP9, RGS13, AKT3, PLPP4, PPT2, DGCR2, PZP, MCC, HHAT,
ANO6, GAD2, OTOG, GLIS1, BCL2L2, CSMD3, UBA2, SULF1, RBM20, MAP4K3, GRID1, ARHGAP44, HEPACAM2, SEMA5A, UBA6, TBC1D8, GRM7, ST6GALNAC3, STK32B, IRF8, THRB, TMEM165, PIGR, MBL2, PRR5L,
SOX5, CHSY3, FAM241B, ROBO1, PLA2G4C, ST6GAL2, PKNOX1, VPS50, SLC25A37, JAKMIP2, HUNK, SEMA3D, SPEG, CASC15, CETP, ARHGAP6, DRD2, ARHGAP24, ADGRB3, BFSP1, CELSR1, SUPT3H, LLGL2, PIEZO1
